Myeloid cells, Blood
Mus musculus, singleCellBase

Subtypes: Myeloid progenitors
Papers: Murine HSCs contribute actively to native hematopoiesis but with reduced differentiation capacity upon aging | CD47 blockade augmentation of trastuzumab antitumor efficacy dependent on antibody-dependent cellular phagocytosis | An Engineered CRISPR-Cas9 Mouse Line for Simultaneous Readout of Lineage Histories and Gene Expression Profiles in Single Cells | The myeloid type I interferon response to myocardial infarction begins in bone marrow and is regulated by Nrf2-activated macrophages
Tissue: Blood

Markers, PMID 30561324 (1):
Itgam

Markers, PMID 31689243 (3):
Cd14, Csf1r, Itgam

Markers, PMID 30561324 (1):
- Lin-c-kit

Markers, PMID 32413320 (1):
- Kit (Kit proto-oncogene receptor tyrosine kinase)

Markers, PMID 32978242 (6):
Lgals1 Kit Ly6c2 Camp Sox4 Ltf
